Organism: Drosophila melanogaster
Source: Gene Ontology annotations
Aspect: biological process
Further genes annotated only to more specific terms: 932
Evidence codes: IBA biological aspect of ancestor; IEA electronic annotation; IMP mutant phenotype

Genes annotated directly (5):
- ord (orientation disruptor): involved in, IMP PMID:1459426
- mamo (maternal gene required for meiosis): involved in, IMP PMID:17600690
- bam (bag of marbles): involved in, IMP PMID:2279698
- vas (vasa): involved in, IBA
- bel (belle): involved in, IBA

Genes annotated directly: involved in, IEA (4):
btl gskt htl sgg

GO term: gamete generation
The generation and maintenance of gametes in a multicellular organism. A gamete is a haploid reproductive cell.
Identifier: GO:0007276
Parent terms: is a multicellular organismal reproductive process; part of sexual reproduction
Child terms with annotated genes: pole cell development (31); germ cell development (711); female gamete generation (596); primordial germ cell migration (43); germ cell proliferation (3); germ-line cyst encapsulation (18); male gamete generation (364); karyosome formation (29)
